Transcription factor: WT1 (WT1 transcription factor)
Species: Homo sapiens
Database: ChEA3, ARCHS4 co-expression library
Content: the 300 genes whose expression follows the factor's most closely across public RNA-seq samples

Co-expressed genes (300):
MATR3, SPG7, CES5AP1, SPRR2F, GATA4, MAFF, AMHR2, INHA, IL11RA, VN1R68P, ALDH1A2, CLEC4GP1, GMFB, SERPINA5, RNF215, VN1R38P, NRK, RTL9, CCM2L, CNTNAP4, PLAC1, GOLGA2P11, NYNRIN, GATA6, ZDHHC8BP,
HOXD9, CITED1, NPHS2, INHBB, UPK3B, FAM78B, TAC4, MIMS2, MAGEB3, OGN, LRFN1, CACNA1B, PAX2, PDZRN3, SSX13P, TOX3, CNTNAP3P1, TMEM26, FOXL2, FAM180B, WNT6, HSFX2, HOXD8, CGNL1, DHH,
BNC1, PRSS35, TRPC5OS, PRKAR2B, SLC41A3, EMILIN3, TMEM127, SSX2B, SSX1, ESRRB, RPL7AP23, SPATA2P1, FGF23, PRAME, COL6A6, GLUD2, GATA5, EPPIN-WFDC6, OR2AQ1P, SLC52A3, DPF3, MROH8, RHOXF2, MYLK4, TCF21,
NUDT10, ZNF300P1, FMO1, GAS1, ABCB10P4, KCNH2, NR2F2, HOXD10, ABO, PLEKHA7, NUP214, HOXD4, LRCH4, CHML, LY6G6E, SSX2, RAB11FIP2, CLEC18B, FIZ1, FOXI2, PRRG3, GABRE, MARCHF3, PWWP3B, CPED1,
HOXA11, ASH2L, MAGEB1, LRRC17, KITLG, TWSG1, OBSL1, RASL12, NPR1, TM9SF3, VPS54, KLHDC8A, KASH5, ZNF605, NPHS1, CPXM1, CLCN5, SLC15A5, BAG6, ELK1, TAB3P1, IGF1, DGKB, EIF3M, BCAM,
CEP85L, FAM27D1, ENOX1, LTV1P1, AK2, CCDC8, WWC2, CDC45, AMH, LRRC74B, GABRB2, PPP4R4, DYRK1A, RPRM, PRKACG, POU2AF3, CTCFL, ABCD1P5, NLRP11, BIVM, ASXL1, PRRT1, MAZ, OR51B4, BMPR2,
SAMD1, CBX3P9, NUP98, ADAMTS14, PAX8, FBXL7, HERC2P2, SCAP, SFRP4, GAGE1, ALG1L13P, RAB10, MSH6, FGF6, SAGE1, TRERF1, KLHL15, TMEM167B, HOXB9, CTAGE15, SMAD4, UTF1, PRND, PRDX6, PSEN2,
ADRA2C, REEP6, FAM110C, IFT70B, EEF1A1P31, YY1, CNTNAP3P5, ZBTB2, KCTD12, TMEM123, HOXB3, CRTC3, ELF4, RPL12P44, RPS6KA6, NAB2, VN1R7P, SSX3, STT3B, TFAP4, RRM2P2, MAP3K1, GAGE2E, KANK4, NEUROD2,
DGKA, SBSPON, REPS2, CLEC18C, NCOA6, TOMM70, ZFPM2, MYB, TMEM130, KCNA4, ACSM3, BMF, OR10J3, ADAMTS9, THSD4, OR10G4, MDC1, CEP192, H2AX, PKP4, STK33P1, PRDM11, NOSTRIN, GALC, RHOU,
OSR2, MGARP, NTRK1, SLC34A1, GTSF1, CFI, RYK, GSE1, COASY, SPIN1, LGR4, LRRN4, PRKCI, THEM4, RPS7, MTND5P35, PHF19, ZNF680, SINHCAFP3, TREML2, COL4A5, PLCB1, MMP11, GIPC2, FAM178B,
EPYC, HOXB4, EXOC3L4, ABL1, ZNF781, HS2ST1, ADRB3, EIF3E, CLCNKB, CDC16, DVL2, NUP153, MEIOB, BAHCC1, CIZ1, FTH1P23, CUBN, LUC7L2, HOXD11, GLT8D2, TMPO, KRABD1, GDF7, OR51B5, ANTXR1,
ANKLE1, GALNT18, RBBP7, NMU, NAA11, CT55, KIF2C, XPO1, SMC4, MAGEA11, CPEB1, MATN2, HNRNPA3, SERPINF1, SAMD4B, TMEM201, EMSY, CDK15, ADGRL2, PRR23A, FGFRL1, HOXA5, VWDE, RPL9P7, ZFAND6
